Organism: Saccharomyces cerevisiae S288C
Source: Saccharomyces Genome Database phenotype annotations

Genes whose perturbation gives this phenotype (1):
- GCN4 (amino acid starvation-responsive transcription factor GCN4): null, classical genetics, cells exhibit a G1 checkpoint deficiency, failing to arrest in G1 in response to MMS PMID:18045534

Phenotype: cell cycle progression in G1 phase: abnormal (methyl methanesulfonate)
Parent terms: is a cell cycle progression in G1 phase: abnormal
